Organism: Homo sapiens
Source: Probes & Drugs

Targets (8):
- ALDH1A1 (aldehyde dehydrogenase 1 family member A1): biochemical pActivity 4.85
- FTL (ferritin light chain): biochemical pActivity 4.45
- LEF: biochemical pActivity 5.0
- LMNA (lamin A/C): biochemical pActivity 4.45
- MAPK1 (mitogen-activated protein kinase 1): biochemical pActivity 4.6
- NPSR1 (neuropeptide S receptor 1): biochemical pActivity 5.0
- RORC (RAR related orphan receptor C): biochemical pActivity 4.7
- TGR: biochemical pActivity 4.05

Compound: PD232286
